# Ayme-Gripp syndrome

Organism: Xenopus tropicalis
Source: Alliance of Genome Resources disease annotations
Evidence codes: IEA electronic annotation

A syndrome characterized by congenital cataracts, sensorineural hearing loss, intellectual disability, seizures, brachycephaly, a distinctive flat facial appearance, and reduced growth that has material basis in heterozygous mutation in MAF on chromosome 16q23.2.

Associated genes (1):
- maf (v-maf avian musculoaponeurotic fibrosarcoma oncogene homolog): implicated via orthology, IEA based on MAF (Hsa)

Identifier: DOID:0111688
Synonyms: AYGRP; congenital cataracts with sensorineural deafness, Down syndrome-like facial appearance, short stature, and mental retardation
Parent terms: is a autosomal dominant disease; is a sensorineural hearing loss; is a intellectual disability; is a syndrome; is a cataract; is a Facies; is a Growth Disorders
